Organism: Homo sapiens
Source: Enrichr library Allen Brain Atlas 10x scRNA 2021
Set type: marker genes of a cell type
Resource: https://portal.brain-map.org/

Up-regulated or higher (27):
AGL, ATP5F1B, BACH1, BCHE, CCNB1IP1, CFAP97, FNDC3B, GLIPR1, GPD2, GPR22, GPX1, H3-3B, LDAH, LOC105374122, LOC401478, MALRD1, P3H2, RASSF8, RPS11, SLC25A6, SRP9, TERF2IP, TMEM47, TMX1, TTN,
ZC3H12C, ZNF83

Down-regulated or lower (30):
SHANK2 CNTN4 PEX5L PDZRN3 DPY19L2P1 NEDD4L GRID2 PTPRE DIP2B CHRM3 KCNB2 ROBO2 LHFPL6 DGKB BMERB1 PHACTR1 TMEFF2 MYRIP KIAA1549L ANKRD30BL FUT9 BRINP1 PTPRD RANBP17 PAK5
CDH2 RGS4 CACNG8 KCNQ3 CYRIA

Gene list: Human Inh L5-6 PVALB GAPDHP60
